Disease: renal hypomagnesemia 4
Species: Caenorhabditis elegans
Database: Alliance of Genome Resources disease annotations
Description: A hypomagnesemia characterized by isolated hypomagnesemia due to renal loss with normal serum calcium levels and urinary calcium excretion that has material basis in homozygous mutation in the EGF gene on chromosome 4q25.
Identifier: DOID:0060882
Synonyms: EGF-RELATED CONDITION; HOMG4; normocalciuric renal hypomagnesemia
Parent terms: is a primary hypomagnesemia; is a renal tubular transport disease
Evidence codes: IEA electronic annotation

Associated genes (1):
- rme-2 (EGF-like domain-containing protein): implicated via orthology, IEA based on EGF (Hsa)
